lysosomal lumen
Bos taurus, Gene Ontology annotations

The volume enclosed within the lysosomal membrane.

Identifier: GO:0043202
Parent terms: is a vacuolar lumen; part of lysosome
Aspect: cellular component
Evidence codes: IBA biological aspect of ancestor; IEA electronic annotation; ISS sequence or structural similarity

Genes annotated directly (12):
- MAN2B1 (mannosidase alpha class 2B member 1): located in, IEA; ISS
- PLBD2 (phospholipase B domain containing 2): located in, ISS; IEA
- EPDR1 (ependymin related 1): located in, ISS; IEA
- SGSH (N-sulfoglucosamine sulfohydrolase): is active in, IEA
- NPC2 (NPC intracellular cholesterol transporter 2): is active in, IEA
- NAGLU (N-acetyl-alpha-glucosaminidase): is active in, IEA
- LGMN (legumain): is active in, IBA; IEA; ISS
- NSG2 (neuronal vesicle trafficking associated 2): located in, ISS; IEA
- PLD3 (phospholipase D family member 3): is active in, ISS; IEA | located in, ISS; IEA
- IDS (iduronate 2-sulfatase): is active in, IEA | located in, IEA
- RNASET2 (ribonuclease T2): is active in, IEA | located in, IEA
- ACP2 (acid phosphatase 2, lysosomal): located in, IEA; ISS

Genes annotated directly: located in, IEA (8):
- NEU4 (neuraminidase 4)
- SCARB2 (scavenger receptor class B member 2)
- SNRNP70 (small nuclear ribonucleoprotein U1 subunit 70)
- NSG1 (neuronal vesicle trafficking associated 1)
- IDUA (alpha-L-iduronidase)
- GBA1 (glucosylceramidase beta 1)
- PDGFRB (platelet derived growth factor receptor beta)
- NEU1 (neuraminidase 1)
